# DNA polymerase activity

Organism: Xenopus laevis
Source: Gene Ontology annotations
Aspect: molecular function
Evidence codes: IEA electronic annotation

Catalysis of the reaction: a 2'-deoxyribonucleoside 5'-triphosphate + DNA(n) = diphosphate + DNA(n+1).

Genes annotated directly: enables, IEA (6):
- dntt.L (DNA nucleotidylexotransferase L homeolog)
- pola1.S (polymerase (DNA directed), alpha 1, catalytic subunit S homeolog)
- polb.S (polymerase (DNA directed), beta S homeolog)
- polg.L (polymerase (DNA) gamma, catalytic subunit L homeolog)
- poll.L (polymerase (DNA) lambda L homeolog)
- polm.S (DNA polymerase mu S homeolog)

Further genes annotated to more specific terms (12):
- pold1.L (polymerase (DNA directed), delta 1, catalytic subunit L homeolog)
- pole.L (polymerase (DNA directed), epsilon, catalytic subunit L homeolog)
- polh.S (polymerase (DNA directed), eta S homeolog)
- poli.S (polymerase (DNA directed) iota S homeolog)
- polk.L (polymerase (DNA directed) kappa L homeolog)
- polq.L (polymerase (DNA directed), theta L homeolog)
- primpol.L (primase and DNA directed polymerase L homeolog)
- rev1.L (REV1, DNA directed polymerase L homeolog)
- rev1.S (REV1, DNA directed polymerase S homeolog)
- rev3l.L (REV3 like, DNA directed polymerase zeta catalytic subunit L homeolog)
- rev3l.S (REV3 like, DNA directed polymerase zeta catalytic subunit S homeolog)
- tert.L (telomerase reverse transcriptase L homeolog)

Identifier: GO:0034061
Parent terms: is a nucleotidyltransferase activity; is a catalytic activity, acting on DNA
Child terms with annotated genes: DNA-directed DNA polymerase activity (17); DNA nucleotidylexotransferase activity (1); RNA-directed DNA polymerase activity (2)
